Organism: Rattus norvegicus
Source: Gene Ontology annotations
Aspect: biological process
Evidence codes: ISO sequence orthology; ISS sequence or structural similarity

Genes annotated directly (1):
- Gja1 (gap junction protein, alpha 1): involved in, ISS; ISO

Further genes annotated to more specific terms (238):
AABR07046707.1, Actb, Actr10, Actr1a, Adcy10, Agbl4, Agtpbp1, Ak7, Ank3, Ap3b1, Ap3b2, Ap3d1, Ap3m1, Ap3m2, Ap3s1, Ap3s2, App, Aqp4, Arhgap21, Arl3, Arl8a, Arl8b, Armc10, Armcx1, Armcx2,
Armcx3, Armcx6, Arrb1, Atg16l1, Atg5, Bbs12, Bicd1, Bicd2, Bicdl2, Bloc1s1, Bloc1s2, Bloc1s3, Bloc1s4, Bloc1s5, Bloc1s6, Borcs5, Bsn, Caly, Camsap3, Capza1, Capzb, Ccdc39, Ccdc40, Ccdc57, Ccdc88c,
Cdc42, Cep131, Cfap221, Cfap43, Cfap45, Cfap53, Cfap54, Cilk1, Clip3, Cln3, Copg1, Cttn, Cwh43, Daw1, Dctn1, Dctn2, Dctn3, Dctn4, Dctn5, Dctn6, Dlg2, Dnaaf11, Dnaaf19, Dnaaf2, Dnaaf3,
Dnaaf4, Dnah1, Dnah11, Dnah5, Dnah9, Dnai1, Dpcd, Drc4, Dst, Dtnbp1, Dync1h1, Dync1i1, Dync1i2, Dync2h1, Dync2i1, Dync2i2, Dync2li1, Dynll1, Dynlrb1, Dynlt2b, ENSRNOG00000062839, Flot2, Fyco1, Get4, Gmnc,
Grk2, Hap1, Hdac6, Hif1a, Hnrnpu, Hps1, Hsbp1, Hspa8, Hspb1, Htt, Ift122, Ift140, Ift172, Ift20, Ift25, Ift27, Ift43, Ift46, Ift52, Ift54, Ift56, Ift57, Ift70a1, Ift70a2, Ift70b,
Ift74, Ift81, Invs, Jhy, Katnip, Kif13a, Kif13b, Kif17, Kif1a, Kif1b, Kif1c, Kif21a, Kif21b, Kif27, Kif28, Kif2a, Kif3a, Kif3b, Kif5a, Kif5b, Kif5c, Kifap3, Kifbp, Kifc1, Kifc2,
Klc1, Klc2, Klc3, Lca5, Lca5l, Madd, Mak, Map1a, Map1b, Map2k1, Map6, Mapk8ip3, Mapt, Mecp2, Mgarp, Mreg, Myo5a, Nde1, Ndel1, Nefh, Nefl, Nefm, Nek10, Neto1, Nherf1,
Nme5, Nme7, Odad3, Odad4, Ofd1, Pafah1b1, Pcm1, Pex14, Prkcz, Pura, Rab17, Rab1a, Rab21, Rab27b, Rabgef1, Rabl2, Rasgrp1, Rfx3, Rhot1, Rhot2, Rnf135, Rpgr, Rsph4a, Septin9, Sfpq,
Snapin, Sod1, Spag16, Spag17, Spag6l, Spast, Spef2, Spg11, Spg7, Ssna1, Ssx2ip, Stard7, Stau1, Stau2, Stk36, Sun1, Sun2, Sybu, Syne2, Terf2, Tmem108, Tmem201, Trak1, Trak2, Trim46,
Ttc21b, Ttll1, Tub, Tuba1a, Tulp3, Ubb, Uchl1, Ulk4, Vamp7, Vangl1, Wasf1, Wdr19, Wdr35

GO term: microtubule-based transport
A microtubule-based process that results in the transport of organelles, other microtubules, or other cellular components. Examples include motor-driven movement along microtubules and movement driven by polymerization or depolymerization of microtubules.
Identifier: GO:0099111
Parent terms: is a transport
Child terms with annotated genes: epithelial cilium movement involved in extracellular fluid movement (49); transport along microtubule (192); microtubule-based protein transport (19)
